# MG(20:5(5Z,8Z,11Z,14Z,17Z)/0:0/0:0)

Organism: Homo sapiens
Source: Harmonizome dataset HMDB Metabolites of Enzymes
Set type: metabolite
Association: protein-metabolite associations by manual literature curation
Measurement: association by literature curation

Genes (8):
- ACP6 (acid phosphatase 6, lysophosphatidic)
- AGK (acylglycerol kinase)
- ENPP6 (ectonucleotide pyrophosphatase/phosphodiesterase 6)
- LIPE (lipase E, hormone sensitive type)
- MGLL (monoglyceride lipase)
- MOGAT1 (monoacylglycerol O-acyltransferase 1)
- MOGAT2 (monoacylglycerol O-acyltransferase 2)
- MOGAT3 (monoacylglycerol O-acyltransferase 3)

Link: http://www.hmdb.ca/metabolites/HMDB11580
